GO term: GMP kinase activity
Species: Dictyostelium discoideum
Database: Gene Ontology annotations
Description: Catalysis of the reaction: ATP + GMP = ADP + GDP.
Identifier: GO:0004385
Parent terms: is a nucleoside monophosphate kinase activity
Aspect: molecular function
Evidence codes: IBA biological aspect of ancestor; IEA electronic annotation; ISS sequence or structural similarity

Genes annotated directly (1):
- gmkA (guanylate kinase): enables, IEA; ISS; IBA
